# NSC640584

Organism: Homo sapiens
Source: DSigDB
Evidence: ChEMBL activity

Targets (2):
- NQO2 (N-ribosyldihydronicotinamide:quinone dehydrogenase 2)
- NQO1 (NAD(P)H quinone dehydrogenase 1)
